Organism: Mus musculus
Source: Gene Ontology annotations
Aspect: cellular component
Evidence codes: IEA electronic annotation; ISO sequence orthology; ISS sequence or structural similarity

Genes annotated directly (1):
- Sart3 (squamous cell carcinoma antigen recognized by T cells 3): colocalizes with, ISS; IEA; ISO

Genes annotated directly: part of, IEA (26):
Gm22031 Gm22105 Gm22534 Gm22713 Gm23031 Gm23109 Gm23226 Gm23336 Gm23441 Gm23494 Gm23664 Gm23879 Gm24274 Gm24831 Gm24833 Gm24922 Gm24940 Gm25309 Gm25338 Gm25541 Gm25542 Gm26007 Gm26044 Gm26249 Gm26357
Gm26473

GO term: U6atac snRNP
A ribonucleoprotein complex that contains small nuclear RNA U6atac, the Lsm2-8 heptameric ring complex, as well as several proteins that are unique to the U6atac snRNP, most of which remain associated with the U6atac snRNA both while the U6atac snRNP is free or assembled into the U4atac/U6atac snRNP or into a series of spliceosomal complexes.
Identifier: GO:0005691
Synonyms: snRNP U6atac
Parent terms: is a spliceosomal snRNP complex
